Organism: Rattus norvegicus
Source: miEAA, GO Annotations indirect mature

microRNAs (2):
- rno-miR-1-3p
- rno-miR-101a-3p

microRNA set: Sertoli cell differentiation (GO:0060008)
